Compound: PD119301
Species: Homo sapiens
Database: Probes & Drugs

Targets (4):
- PFKFB3 (6-phosphofructo-2-kinase/fructose-2,6-biphosphatase 3): biochemical pActivity 6.17
- ALOX5 (arachidonate 5-lipoxygenase): biochemical pActivity 6.05
- XDH (xanthine dehydrogenase): biochemical pActivity 5.18
- TYR (tyrosinase): cellular pActivity 4.95
